Organism: Macaca mulatta
Source: Gene Ontology annotations
Aspect: cellular component
Evidence codes: IEA electronic annotation

Genes annotated directly (1):
- ABCA3 (ATP binding cassette subfamily A member 3): located in, IEA

Further genes annotated to more specific terms (2):
ABCA12, TMEM63B

GO term: lamellar body membrane
The lipid bilayer surrounding a lamellar body. A lamellar body is a membrane-bounded organelle, specialized for the storage and secretion of various substances (surfactant phospholipids, glycoproteins and acid phosphates) which are arranged in the form of tightly packed, concentric, membrane sheets or lamellae. Has some similar properties to, but is distinct from, a lysosome.
Identifier: GO:0097232
Parent terms: is a secretory granule membrane; part of lamellar body
Child terms with annotated genes: alveolar lamellar body membrane (2); epidermal lamellar body membrane (1)
